brain glioma
Homo sapiens, Harmonizome dataset GWASdb SNP-Disease Associations

A brain cancer that has_material_basis_in glial cells. (Human Disease Ontology, DOID_0060108)

Link: http://jjwanglab.org/gwasdb/gwasdb2/gwasdb2/go_trait/DOID:0060108
Set type: disease
Association: gene-disease associations by manual GWAS curation
Measurement: genetic association by data aggregation from genome-wide association and other genetic association studies

Genes (33):
TERT, CDKN2B-AS1, CDKN2B, SLC25A24, RTEL1, PHLDB1, KIF26B, SHANK2, SMYD3, SLC35A3, EGFR, DBT, TRAF5, ACOT11, SSBP2, PLA2G4A, MIR205HG, KAZN, SVBP, RLF, PLD5, SLC71A1, TRMT13, SASS6, OR2M7,
LEPR, LRP1B, PARD3B, ANKAR, VWA3B, PMS1, SRBD1, SPP2
